Organism: Macaca mulatta
Source: Gene Ontology annotations
Aspect: biological process
Evidence codes: IBA biological aspect of ancestor; IEA electronic annotation; ISS sequence or structural similarity

Genes annotated directly (4):
- PECAM1 (platelet and endothelial cell adhesion molecule 1): involved in, IEA
- CCR2 (C-C motif chemokine receptor 2): involved in, IEA; ISS
- AZU1 (azurocidin 1): involved in, IEA
- JAML (junction adhesion molecule like): involved in, IEA; IBA

GO term: monocyte extravasation
The migration of a monocyte from the blood vessels into the surrounding tissue.
Identifier: GO:0035696
Parent terms: is a cellular extravasation; is a mononuclear cell migration; is a myeloid leukocyte migration
